Gene set: Tonsil-L1-Plasmacytoid Dendritic
Species: Homo sapiens
Database: Enrichr library Azimuth 2023
Set type: marker genes of a cell type
Resource: https://azimuth.hubmapconsortium.org/

Genes (9):
- RASD1 (ras related dexamethasone induced 1)
- KCNK17 (potassium two pore domain channel subfamily K member 17)
- LINC02207 (long independently transcribed non-coding RNA 2207)
- KCNK10 (potassium two pore domain channel subfamily K member 10)
- LCNL1 (lipocalin like 1)
- ADGRB3 (adhesion G protein-coupled receptor B3)
- LINC03122 (long independently transcribed non-coding RNA 3122)
- CYYR1 (cysteine and tyrosine rich 1)
- LINC01478 (long independently transcribed non-coding RNA 1478)
